Organism: Gallus gallus
Source: Gene Ontology annotations
Aspect: biological process
Evidence codes: IEA electronic annotation

Genes annotated directly (2):
- FGF19 (fibroblast growth factor 19): involved in, IEA
- PROX1 (prospero homeobox 1): involved in, IEA

GO term: negative regulation of bile acid biosynthetic process
Any process that stops, prevents, or reduces the frequency, rate or extent of the chemical reactions and pathways resulting in the formation of bile acids.
Identifier: GO:0070858
Synonyms: down regulation of bile acid biosynthetic process; down-regulation of bile acid biosynthetic process; downregulation of bile acid biosynthetic process; negative regulation of bile acid anabolism; negative regulation of bile acid biosynthesis; negative regulation of bile acid formation
Parent terms: is a negative regulation of steroid biosynthetic process; is a negative regulation of small molecule metabolic process; is a regulation of bile acid biosynthetic process
Regulates: negatively regulates bile acid biosynthetic process
